# intrinsic component of membrane

Organism: Homo sapiens
Source: miEAA, miRPathDB GO Cellular component mature

microRNAs (5):
- hsa-miR-125b-1-3p
- hsa-miR-335-5p
- hsa-miR-574-5p
- hsa-miR-6850-3p
- hsa-miR-7110-3p
